Organism: Mus musculus
Source: TFLink, small-scale evidence

Targets (6):
- Ascl1 (achaete-scute family bHLH transcription factor 1): inferred by curator [TRRUST]; PMID 10804175, 20506217, 29087512
- Cdkn1b (cyclin dependent kinase inhibitor 1B): chromatin immunoprecipitation assay, inferred by curator [GTRD, TRRUST]; PMID 15870295, 29087512, 27924024
- Cdkn1c (cyclin dependent kinase inhibitor 1C): inferred by curator [TRRUST]; PMID 29087512, 16899237
- Coro1a (coronin, actin binding protein 1A): inferred by curator [TRRUST]; PMID 29087512, 16899237
- Htr1a (5-hydroxytryptamine (serotonin) receptor 1A): inferred by curator [TRRUST]; PMID 29087512, 18499474
- Map2 (microtubule-associated protein 2): inferred by curator [TRRUST]; PMID 19880519, 29087512

Transcription factor: Hes1 (hes family bHLH transcription factor 1)
